GO0051592 response to calcium ion
Rattus norvegicus, miEAA, miRWalk GO mature

microRNAs (9):
- rno-miR-1-3p
- rno-miR-124-3p
- rno-miR-132-3p
- rno-miR-15a-5p
- rno-miR-16-5p
- rno-miR-18a-5p
- rno-miR-290
- rno-miR-322-5p
- rno-miR-499-5p
